# regulation of cell cycle progression by plk3

Organism: Homo sapiens
Source: Harmonizome dataset Biocarta Pathways
Set type: pathway
Association: protein-pathway associations from curated pathways
Measurement: association by literature curation

Genes (18):
APAF1, ATM, ATR, BAX, CASP3, CASP6, CASP7, CASP9, CCNB1, CDK1, CHEK1, CHEK2, CYCS, PLK3, RASGRF1, TP53, TREX1, YWHAH

Link: http://cgap.nci.nih.gov/Pathways/BioCarta/h_plk3Pathway
